Organism: Homo sapiens
Source: Enrichr library PFOCR Pathways 2023
Set type: genes read from a pathway figure of a published paper
Resource: https://pfocr.wikipathways.org/

Genes (9):
COQ3, COQ4, COQ5, COQ6, COQ7, COQ9, ETFDH, PDSS1, PDSS2

Set: PMC3319470 F1
Study: PMC3319470
